Organism: Homo sapiens
Source: miEAA, NPInter mature

microRNAs (1):
hsa-miR-1180-3p

microRNA set: MCM6
